LBD19 binding targets (part 2 of 2)
Arabidopsis thaliana, Plant Cistrome DAP-seq (O'Malley et al. 2016)

Family: LOBAS2
Product: LOB domain-containing protein 19
GEO sample: GSM1925386
Assay: DAP-seq on PCR-amplified, unmethylated leaf genomic DNA
Peaks: 15348
Target rule: peak summit from 1,000 bp upstream to 200 bp downstream of the gene start

Genes with a peak near their start, continued:
AT4G14000, AT4G14260, AT4G14270, AT4G14280, AT4G14290, AT4G14300, AT4G14350, AT4G14358, AT4G14380, AT4G14385, AT4G14390, AT4G14420, AT4G14780, AT4G14815, AT4G14905, AT4G14920, AT4G14970, AT4G14990, AT4G15010, AT4G15020, AT4G15120, AT4G15160, AT4G15240, AT4G15390, AT4G15460,
AT4G15545, AT4G15640, AT4G15650, AT4G15660, AT4G15700, AT4G15715, AT4G15750, AT4G15790, AT4G15955, AT4G16162, AT4G16530, AT4G16650, AT4G16680, AT4G16710, AT4G16745, AT4G16748, AT4G16810, AT4G16840, AT4G17070, AT4G17085, AT4G17180, AT4G17200, AT4G17280, AT4G17350, AT4G17540,
AT4G17740, AT4G17760, AT4G17975, AT4G17990, AT4G18100, AT4G18150, AT4G18395, AT4G18450, AT4G18490, AT4G18593, AT4G18596, AT4G18740, AT4G18820, AT4G18920, AT4G19060, AT4G19070, AT4G19080, AT4G19090, AT4G19130, AT4G19140, AT4G19160, AT4G19360, AT4G19390, AT4G19420, AT4G19510,
AT4G19520, AT4G19550, AT4G19610, AT4G19645, AT4G19650, AT4G19770, AT4G19910, AT4G20030, AT4G20320, AT4G20325, AT4G20330, AT4G20390, AT4G20430, AT4G20480, AT4G20920, AT4G21213, AT4G21260, AT4G21300, AT4G21580, AT4G21620, AT4G21700, AT4G21720, AT4G21926, AT4G22030, AT4G22235,
AT4G22305, AT4G22310, AT4G22350, AT4G22592, AT4G22760, AT4G22840, AT4G22850, AT4G22860, AT4G22940, AT4G23590, AT4G23820, AT4G23840, AT4G23895, AT4G23950, AT4G23970, AT4G24025, AT4G24026, AT4G24030, AT4G24110, AT4G24160, AT4G24231, AT4G24370, AT4G24380, AT4G24480, AT4G24590,
AT4G24710, AT4G24830, AT4G25030, AT4G25150, AT4G25280, AT4G25290, AT4G25300, AT4G25550, AT4G25600, AT4G25620, AT4G25707, AT4G25770, AT4G25780, AT4G25830, AT4G26170, AT4G26240, AT4G26310, AT4G26350, AT4G26450, AT4G26542, AT4G26670, AT4G26675, AT4G26680, AT4G26770, AT4G26820,
AT4G26965, AT4G26980, AT4G27090, AT4G27100, AT4G27395, AT4G27400, AT4G27415, AT4G27450, AT4G27510, AT4G27530, AT4G27790, AT4G27840, AT4G27870, AT4G28100, AT4G28160, AT4G28440, AT4G29250, AT4G29390, AT4G29450, AT4G29680, AT4G29690, AT4G29735, AT4G29980, AT4G30000, AT4G30010,
AT4G30097, AT4G30310, AT4G30320, AT4G30630, AT4G30650, AT4G30660, AT4G30740, AT4G30750, AT4G30760, AT4G30825, AT4G31010, AT4G31020, AT4G31030, AT4G31075, AT4G31310, AT4G31330, AT4G31440, AT4G31441, AT4G31510, AT4G31520, AT4G31530, AT4G31660, AT4G32030, AT4G32140, AT4G32240,
AT4G32285, AT4G32330, AT4G32420, AT4G32430, AT4G32600, AT4G32900, AT4G32910, AT4G32990, AT4G33170, AT4G33180, AT4G33230, AT4G33390, AT4G33400, AT4G33490, AT4G33540, AT4G33625, AT4G33670, AT4G33700, AT4G33740, AT4G33780, AT4G33905, AT4G33910, AT4G33930, AT4G33940, AT4G33945,
AT4G34090, AT4G34170, AT4G34272, AT4G34332, AT4G34360, AT4G34412, AT4G34760, AT4G34840, AT4G35025, AT4G35030, AT4G35080, AT4G35130, AT4G35210, AT4G35360, AT4G35370, AT4G35720, AT4G36050, AT4G36420, AT4G36440, AT4G36515, AT4G36530, AT4G36600, AT4G36660, AT4G36790, AT4G36860,
AT4G36980, AT4G37190, AT4G37240, AT4G37553, AT4G37920, AT4G38020, AT4G38200, AT4G38310, AT4G38405, AT4G38410, AT4G38670, AT4G38690, AT4G38710, AT4G38820, AT4G38870, AT4G38930, AT4G39170, AT4G39190, AT4G39270, AT4G39290, AT4G39345, AT4G39520, AT4G39590, AT4G39680, AT4G39745,
AT4G39756, AT4G39760, AT4G39870, AT4G40020, AT59, AT5G01200, AT5G01445, AT5G01710, AT5G01712, AT5G01732, AT5G01760, AT5G02025, AT5G02180, AT5G02240, AT5G02280, AT5G02570, AT5G02710, AT5G02870, AT5G02890, AT5G03110, AT5G03220, AT5G03250, AT5G03285, AT5G03370, AT5G03480,
AT5G03560, AT5G03745, AT5G03750, AT5G03795, AT5G03944, AT5G03990, AT5G04000, AT5G04020, AT5G04047, AT5G04070, AT5G04238, AT5G04350, AT5G04520, AT5G04600, AT5G04610, AT5G04970, AT5G05010, AT5G05070, AT5G05180, AT5G05220, AT5G05230, AT5G05250, AT5G05320, AT5G05330, AT5G05370,
AT5G05530, AT5G05820, AT5G05890, AT5G05900, AT5G05910, AT5G05960, AT5G05965, AT5G05985, AT5G05990, AT5G06030, AT5G06060, AT5G06110, AT5G06120, AT5G06165, AT5G06180, AT5G06220, AT5G06350, AT5G06370, AT5G06380, AT5G06480, AT5G06490, AT5G06520, AT5G06790, AT5G06810, AT5G06865,
AT5G06890, AT5G07080, AT5G07090, AT5G07260, AT5G07380, AT5G07850, AT5G07890, AT5G07910, AT5G07950, AT5G07960, AT5G08090, AT5G08139, AT5G08480, AT5G08560, AT5G08565, AT5G08570, AT5G08770, AT5G09280, AT5G09290, AT5G09380, AT5G09390, AT5G09443, AT5G09445, AT5G09450, AT5G09510,
AT5G09580, AT5G09720, AT5G09830, AT5G09850, AT5G09910, AT5G09995, AT5G10010, AT5G10070, AT5G10080, AT5G10110, AT5G10120, AT5G10290, AT5G10340, AT5G10390, AT5G10625, AT5G10730, AT5G10880, AT5G10900, AT5G10910, AT5G10960, AT5G11230, AT5G11330, AT5G11412, AT5G11425, AT5G11430,
AT5G11490, AT5G11600, AT5G11730, AT5G11750, AT5G11840, AT5G11930, AT5G11980, AT5G11990, AT5G12000, AT5G12270, AT5G12890, AT5G12920, AT5G12930, AT5G13200, AT5G13240, AT5G13260, AT5G13350, AT5G13380, AT5G13430, AT5G13760, AT5G13770, AT5G13920, AT5G13950, AT5G14011, AT5G14090,
AT5G14130, AT5G14140, AT5G14210, AT5G14240, AT5G14260, AT5G14430, AT5G14590, AT5G14600, AT5G14602, AT5G14650, AT5G14900, AT5G14980, AT5G14990, AT5G15040, AT5G15050, AT5G15070, AT5G15110, AT5G15120, AT5G15175, AT5G15265, AT5G15280, AT5G15340, AT5G15420, AT5G15430, AT5G15480,
AT5G15500, AT5G15510, AT5G15550, AT5G15581, AT5G15725, AT5G15853, AT5G15870, AT5G15880, AT5G16110, AT5G16160, AT5G16170, AT5G16230, AT5G16280, AT5G16285, AT5G16375, AT5G16410, AT5G16420, AT5G16460, AT5G16550, AT5G16660, AT5G16700, AT5G17070, AT5G17210, AT5G17410, AT5G17440,
AT5G17540, AT5G17570, AT5G17590, AT5G17630, AT5G17660, AT5G17670, AT5G17680, AT5G17750, AT5G17840, AT5G18037, AT5G18040, AT5G18090, AT5G18150, AT5G18180, AT5G18210, AT5G18245, AT5G18320, AT5G18340, AT5G18370, AT5G18590, AT5G18720, AT5G18755, AT5G18790, AT5G19030, AT5G19090,
AT5G19250, AT5G19290, AT5G19420, AT5G19430, AT5G19570, AT5G19760, AT5G19920, AT5G19960, AT5G20045, AT5G20220, AT5G20660, AT5G21020, AT5G21070, AT5G21125, AT5G21222, AT5G22070, AT5G22180, AT5G22210, AT5G22450, AT5G22480, AT5G22520, AT5G22620, AT5G22680, AT5G22690, AT5G22970,
AT5G23027, AT5G23130, AT5G23750, AT5G23820, AT5G23890, AT5G24040, AT5G24080, AT5G24155, AT5G24206, AT5G24240, AT5G24250, AT5G24260, AT5G24340, AT5G24370, AT5G24600, AT5G25080, AT5G25230, AT5G25260, AT5G25475, AT5G25510, AT5G25520, AT5G25530, AT5G25550, AT5G25585, AT5G25790,
AT5G25820, AT5G25860, AT5G25990, AT5G26080, AT5G26114, AT5G26290, AT5G26360, AT5G26617, AT5G26620, AT5G26670, AT5G26740, AT5G27220, AT5G27470, AT5G27760, AT5G27860, AT5G27889, AT5G27890, AT5G27950, AT5G27970, AT5G28050, AT5G28190, AT5G28615, AT5G28720, AT5G33399, AT5G33806,
AT5G34930, AT5G35180, AT5G35230, AT5G35290, AT5G35300, AT5G35604, AT5G35605, AT5G35735, AT5G36228, AT5G36240, AT5G36300, AT5G36960, AT5G37410, AT5G37470, AT5G37710, AT5G37790, AT5G37890, AT5G37930, AT5G38000, AT5G38050, AT5G38155, AT5G38260, AT5G38300, AT5G38396, AT5G38550,
AT5G38570, AT5G38670, AT5G38680, AT5G38760, AT5G38890, AT5G39230, AT5G39350, AT5G39410, AT5G39535, AT5G39560, AT5G39570, AT5G39630, AT5G40270, AT5G40410, AT5G40630, AT5G40660, AT5G40670, AT5G40910, AT5G40945, AT5G41020, AT5G41050, AT5G41060, AT5G41330, AT5G41350, AT5G41612,
AT5G41840, AT5G41860, AT5G41950, AT5G42053, AT5G42110, AT5G42170, AT5G42220, AT5G42250, AT5G42420, AT5G42610, AT5G42660, AT5G42680, AT5G42880, AT5G43140, AT5G43175, AT5G43245, AT5G43403, AT5G43410, AT5G43420, AT5G43550, AT5G43660, AT5G43725, AT5G44005, AT5G44080, AT5G44320,
AT5G44330, AT5G44495, AT5G44500, AT5G44540, AT5G44569, AT5G44570, AT5G44690, AT5G44980, AT5G45275, AT5G45428, AT5G45430, AT5G45573, AT5G45660, AT5G45690, AT5G45700, AT5G45730, AT5G45740, AT5G45745, AT5G45840, AT5G45910, AT5G45990, AT5G46070, AT5G46200, AT5G46380, AT5G46390,
AT5G46530, AT5G46660, AT5G46670, AT5G46990, AT5G47170, AT5G47180, AT5G47190, AT5G47229, AT5G47290, AT5G47300, AT5G47400, AT5G47435, AT5G47540, AT5G47570, AT5G47590, AT5G48130, AT5G48335, AT5G48340, AT5G48360, AT5G48370, AT5G48510, AT5G48630, AT5G48780, AT5G48800, AT5G49040,
AT5G49050, AT5G49138, AT5G49280, AT5G49320, AT5G49334, AT5G49370, AT5G49430, AT5G49540, AT5G49555, AT5G49640, AT5G49920, AT5G50050, AT5G50070, AT5G50090, AT5G50175, AT5G50270, AT5G50330, AT5G50500, AT5G50860, AT5G51110, AT5G51370, AT5G51390, AT5G51510, AT5G51530, AT5G51540,
AT5G51610, AT5G52370, AT5G52390, AT5G52410, AT5G52420, AT5G52430, AT5G52480, AT5G52490, AT5G52740, AT5G52815, AT5G52950, AT5G52960, AT5G52980, AT5G52990, AT5G53270, AT5G53440, AT5G53480, AT5G53570, AT5G53592, AT5G53700, AT5G53840, AT5G53850, AT5G53910, AT5G54010, AT5G54062,
AT5G54100, AT5G54240, AT5G54550, AT5G54780, AT5G54880, AT5G54940, AT5G54950, AT5G54990, AT5G55380, AT5G55400, AT5G55600, AT5G55620, AT5G55670, AT5G55690, AT5G55720, AT5G55790, AT5G55800, AT5G55830, AT5G55855, AT5G55960, AT5G56140, AT5G56260, AT5G56369, AT5G56380, AT5G56452,
AT5G56730, AT5G56940, AT5G56960, AT5G56990, AT5G57060, AT5G57100, AT5G57290, AT5G57300, AT5G57400, AT5G57650, AT5G57655, AT5G57700, AT5G57950, AT5G58090, AT5G58100, AT5G58150, AT5G58160, AT5G58210, AT5G58390, AT5G58490, AT5G58620, AT5G58660, AT5G58740, AT5G58750, AT5G58980,
AT5G58990, AT5G59170, AT5G59530, AT5G59613, AT5G59616, AT5G59732, AT5G59740, AT5G59850, AT5G59990, AT5G60280, AT5G60350, AT5G60390, AT5G60548, AT5G60580, AT5G60720, AT5G60730, AT5G60760, AT5G60820, AT5G60980, AT5G61050, AT5G61190, AT5G61350, AT5G61360, AT5G61470, AT5G61620,
AT5G61630, AT5G61680, AT5G61920, AT5G61990, AT5G62030, AT5G62130, AT5G62200, AT5G62290, AT5G62570, AT5G62730, AT5G62800, AT5G62830, AT5G62840, AT5G62860, AT5G63060, AT5G63063, AT5G63065, AT5G63080, AT5G63085, AT5G63190, AT5G63350, AT5G63380, AT5G63550, AT5G63640, AT5G63700,
AT5G63830, AT5G63900, AT5G63952, AT5G64100, AT5G64160, AT5G64170, AT5G64180, AT5G64270, AT5G64341, AT5G64342, AT5G64343, AT5G64460, AT5G64490, AT5G64540, AT5G64572, AT5G64600, AT5G64710, AT5G64730, AT5G64780, AT5G64790, AT5G64820, AT5G64830, AT5G64970, AT5G65000, AT5G65005,
AT5G65030, AT5G65166, AT5G65205, AT5G65260, AT5G65274, AT5G65320, AT5G65500, AT5G65530, AT5G65550, AT5G65560, AT5G65615, AT5G65650, AT5G65750, AT5G65760, AT5G65820, AT5G65950, AT5G66005, AT5G66010, AT5G66050, AT5G66052, AT5G66120, AT5G66340, AT5G66370, AT5G66470, AT5G66480,
AT5G66558, AT5G66562, AT5G66564, AT5G66567, AT5G66580, AT5G66670, AT5G66770, AT5G66780, AT5G66790, AT5G66815, AT5G66970, AT5G66980, AT5G67220, AT5G67340, AT5G67430, AT5G67488, AT5G67510, AT5G67540, AT5G67550, ATA20, ATARCA, ATAUX2-11, AtCaN2, ATCHX8, ATCS,
ATCSLB05, ATDAD1, ATE2, ATG2, ATG6, ATG8C, ATG8E, ATG8F, ATG8G, ATGRIP, ATHSRP54A, ATI2, ATJ6, ATK1, ATK2, ATK4, ATK5, ATKRS-1, ATL43, ATL63, ATLP-1, ATMPK8, ATN, ATNTH1, ATPQ,
ATR, ATR1, ATRAD17, AtRZ-1b, ATSAC1B, ATSERAT3;1, ATSLY1, ATSMC2, ATTPPA, AtVEX1, ATXR2, ATXRCC1, ATZW10, AUG7, AUR1, AUX1, AVA-P1, AVP1, AXL, AZG2, B73, BAG1, BAG6, BAM6, BARD1,
BASS2, BBX28, BCE2, BCS1, BEH3, BEN1, BET10, BG3, BGAL10, BGAL14, BGAL16, BGLU1, BGLU11, BGLU13, BGLU19, BGLU25, BGLU29, BGLU36, BGLU4, BGLU43, BGLU45, BHLH100, bHLH11, bHLH115, bHLH39,
BIL4, BIO1, BIOF, BLH8, BNQ3, BOR5, BPC5, BPS1, BPS2, BRCA2B, BRCC36B, BRD4, BRG3, BRM, BRU6, BRXL1, BRXL4, BS14A, BSK1, BSK10, BSK11, BSK4, BSK9, BT3, BT4,
BT5, BUB3.1, bZIP, BZIP61, bZIP68, C2, CAD1, CAD5, CALS1, CAM2, Cand2, Cand6, CASP2, CASP5, CAT2, CAT6, CAX11, CAX6, CB5-B, CBF2, CCB1, CCB3, CCR1, CCR3, CCS,
CCT, CDA1, CDC48B, CDC48C, CDF2, CDI, CDKB1;1, CDKB2;2, CDKE;1, CDPK1, CDPK6, CEJ1, CER1, CEV1, CHL, CHL-CPN10, CHLM, CHR1, CHR24, CHR4, CHX11, CHX24, CHX26, CHX27, CHX4,
CHX6B, CIP8, CIPK16, CIPK9, CKB2, ckl12, ckl3, ckl7, CKX3, CLC-E, CLE16, CLE20, CLPB3, CLPS3, CLS, CLT1, CLT3, CNGC10, CNGC15, CNGC18, CNGC5, CNGC7, CNI1, CNX1, CNX3,
CNX7, COBL11, COBL2, COBL6, COL3, COP13, COPT2, COPT5, COR27, COR413-PM2, CP12-1, CPI1, CPK1, CPK13, CPK15, CPK18, CPK2, CPK20, CPK22, CPN10, Cpn60beta2, CPSF100, CPSRP54, cPT1, cPT5,
cPT8, CPUORF7, CRF12, CRF3, CRF8, CRK29, CRK31, CRK36, CRP4, CRR22, CRR3, CRR6, CRR7, CRT3, CRY3, CSD2, CSLB01, CSLC04, CSLD3, CSLD6, CSTF64, CSTF77, CSY2, CTF2A, CUC2,
CW7, CW9, CWINV2, CYB-1, CYCA1;2, CYCA2;1, CYCB3;1, CYCD1;1, CYCD2;1, CYCD4;2, CYCT1;2, CYP51G1, CYP702A8, CYP705A15, CYP705A18, CYP705A28, CYP705A30, CYP705A32, CYP705A9, CYP706A3, CYP712A2, CYP716A1, CYP71B38, CYP721A1, CYP72A7,
CYP72C1, CYP77A6, CYP79A4P, CYP81D5, CYP86C4, CYP87A2, CYP89A3, CYP94B2, CYP96A1, CYP96A11, CYP96A13, CYP96A2, D6PKL1, DAL1, DAR6, DAU2, DCL2, DCL3, DDB1A, DDI1, DEAR2, DEG10, DEG7, DET2, DET3,
DEX1, DFL1, DGAT2, DGK1, DGK4, DHAR2, DHAR3, DHDPS1, DI19, DIC3, DIN10, DIN2, DIN4, DML2, DOF1, DOF4.3, DOG1, DOR, DOT1, DOT2, DOT4, DPB2, DPD1, DPE1, DPMS1,
DRB3, DREB2C, DRNL, DRP5A, DUF2, DUF6, DUO3, DWF4, DXPS3, DYT1, E2F1, EBP, EBS1, EC1.4, EC1.5, ECA1, ECT2, ECT6, EDA10, EDA16, EDA34, EDA6, EDL3, EDM2, EDR1,
EER4, EIF3G2, EIF3K, EIF4A1, eIF6B, EIN4, EIR1, ELF4, ELF4-L4, ELF5A-1, ELF6, ELF7, ELO1, EMB1080, emb1129, EMB1135, emb1427, emb1441, emb1473, emb1513, EMB1691, emb1703, EMB1789, emb1967, EMB2107,
emb2170, emb2184, EMB2271, EMB2369, EMB2766, EMB2786, EMB2804, EMB2813, EMB2816, EMB3003, EMB3006, EMB3012, EMB3101, EMB3120, EMB3126, EMB3144, EMB93, EMB976, ENODL16, ENODL17, ENODL2, ENODL6, ENT1, EOL1, EPC1,
EPR1, ER-ANT1, ERD14, ERD2, ERD3, ERD7, ERF1-3, ERF13, ERF15, ERF4, ERMO2, Erv1, ESB1, ESC, ESP1, ESP3, ESP4, ETFBETA, EX1, EX2, EXLA1, EXO70B2, EXO70C1, EXO70C2, EXO70D2,
EXO70G2, EXPA17, EXPA2, EXPB2, EXPB3, EYA, FAB1D, FACE2, FAD3, FADA, FAH1, FANCM, FAO3, FBH3, FBH4, FBP7, FBS1, FBS4, FD3, FDH, FDM3, FES1, Fes1B, FEY, FEZ,
FH19, FH6, FHA2, FHIT, FHY1, FIB4, FIP1, FIP1[V], FIP2, FKBP15-2, FKD1, FLA10, FLA15, FLS2, FMO, FPS2, FRA3, FRD3, FRL2, FRO1, FRO5, FTSH11, FTSZ2-2, FU, FUC95A,
FUS9, FUT12, FUT2, FVE, G6PD2, GA2OX4, GA2OX7, GAE1, GAE2, GAE5, GAMMA CA3, GAPA, GAPC1, GAPCP-1, GAS41, GASA5, GASA6, GATA12, GATL7, GAUT2, GBF1, GBF2, GBF3, GCN2, GCP1,
GDH2, GDPD2, GGPS1, GGPS4, GH3.1, GH9A3, GH9B12, GH9B16, GH9B8, GHR1, GID1B, GL2, GLCAK, GLIP5, GLIP6, GLIP7, GLK2, GLN1;4, GLP4, GLP5, GLR1.4, GLTP3, GLX1, GLX2-4, GLX2-5,
GLYI4, GLYI7, GLYR2, GNA1, GolS6, GPAT3, GPS1, GPX7, GPX8, GRF1, GRF10, GRF12, GRF5, GRF9, GRIK2, GRP2, GRP20, GRP2B, GRV2, GSL10, GSO1, GSTL2, GSTU13, GSTU21, GSTU28,
GT18, GTE3, GTE7, GTE8, GTF2H2, GulLO1, GulLO5, GUN4, GUT15, GYRA, GYRB1, HA3, HA6, HA8, HAC1, HAOX2, HAT3.1, HB5, HBP5, HCC2, HCF109, HCF136, HDA18, HDH, HDR,
HDT4, HEC2, hemb2, HEME2, HEXO3, HGO, HHP5, HIK, HINT4, HIP1, HIPP22, HK1, HK2, HKL1, HKT1, HMGA, HMGB2, HMT3, HOG1, HOS15, HPR, HR1, HRD, HSC70-1, HSF1,
HSFA7A, HSP1, HTA12, HTA13, HTA7, HUB2, HVA22K, HXK1, IAA10, IAA13, IAA14, IAA20, IAA32, IAA9, IBS1, ICE1, ICME-LIKE1, ICR1, IDH-III, IDH-V, IDH-VI, ILL1, ILL2, IMD2, IMD3,
IMPA-1, IMPA-5, IMPA-9, INV-E, IP5PI, iPGAM2, IPP2, IPT5, IQD10, IQD22, IQD25, IQD27, iqd33, IQD7, IREG2, IRT1, IRX1, IRX14, IRX14-L, ISA3, ISPF, ISU2, ITPK4, IWS1, J8,
JAC1, JASON, JAZ10, JAZ6, JMJ14, JMJD5, JOSL, KAS III, KAT1, KCO6, KCS14, KCS15, KCS5, KCS7, KEA5, KIN10, KIN11, KIN2, KINESIN-13A, KING1, KLCR1, KNAT4, KP1, KT1, KUOX1,
KUP5, LAC14, LAC16, LAC7, LACS6, LACS8, LAP6, LARP6c, LAX3, LBD11, LBD14, LBD22, LBD33, LBD4, LBD41, LBD42, LBD8, LCBK2, LCR17, LCR2, LCR34, LCR5, LCR53, LCR82, LDOX,
LEA7, LEC2, LECRKA4.2, LEW3, LFR, LGT8, Lhca5, LHCB4.1, LHCB6, LIG6, LINC2, LIP1, LIS, LLG3, LOH1, LOI1, LOL2, LOX3, LPA3, LPAT5, LPLAT1, LPPepsilon1, LPPgamma, LpxA, LpxB,
LpxD2, LRP1, LSD1, LSF1, LSF2, LSM1B, LSM2, LSM3B, LSP1, LST8-1, LSU3, LUL3, LYM3, LysoPL2, MAF1, MAG1, MAKR1, MAKR4, MAKR5, MAMI, maMYB, MAN7, MAP65-2, MAP65-7, MAP70-2,
MAPKKK13, MAPKKK15, MAPKKK18, MAPKKK5, MAPKKK7, MAPR2, MBD10, MBD11, MBD4, MBD5, MBF1A, MC3, MC4, MC5, MCM10, MCM3, MCM5, MCM6, MCM8, MDAR6, MED31, MEE18, MEE55, MEF3, MES12,
MES13, MES5, MGT6, MGT7, MGT9, MIF3, MIM, MIOX1, MIOX5, MIR159c, MIR166a, MIR166b, MIR167a, MIR169f, MIR172b, MIR2111a, MIR398b, MIR399d, MIR399e, MIR405d, MIR418, MIR780, MIR823, MIR825, MIR838,
MIR862, MIR867, MIR868, MKP2, MLO5, MMP, MMT, MOD1, MOP10, MORF1, MORF6, MOS11, MOS4, MOT1, MOT2, MPK19, MPK3, MRD1, MRL1, MS2, MS3, MSI1, MSI3, MSL2, MSL3,
MSR2, MTM1, MTO1, MTPA2, MUS81, MYB105, MYB118, MYB47, MYB5, MYB52, MYB60, MYB64, MYB93, MYB97, MYBR1, NAC014, NAC025, NAC036, NAC049, NAC062, NAC067, NAC075, NAC077, NAC084, NAC089,
NAC093, NAC2, NAD-ME1, NAM, NAP57, NCRK, NDB1, NDB2, NDC1, NdhT, NEET, NEF1, NEK4, NEK6, NET2C, NET3C, NF-YB11, NF-YC13, NF-YC2, NF-YC7, NF-YC9, NFD1, NFD5, NHX2, NHX8,
NIH, NIMIN-2, NLM1, NLP1, NMNAT, NOA1, NOV, NOXY38, NPC1, NPY5, NRPA2, NRPB5, NRPB8B, NRPD1B, NRPD2A, NRS/ER, NRT1.8, NS1, NTL8, NTMC2T6.2, NUDT12, NUDT21, NUDX14, NUDX26, OBE1,
OBF5, OBP1, OCT1, OCT4, OFP14, OFP8, OLI2, OPR1, ORA47, ORC2, ORG1, ORG4, ORP1C, OSH1, OSM34, OTLD1, OTP85, OVA1, OVA2, OWL1, OXP1, P1R1, p24beta2, p24delta5, P40,
PAA2, PABN1, PAD3, PAH2, PAHX, PAM1, PAO1, PAO3, PAP1, PAP11, PAP17, PAP24, PAP28, PAP29, PAP6, PAPS2, PAPS3, PARC6, PARVUS, PAS2, PBS1, PCME, PDCB3, PDCB4, PDE135,
PDE149, pde191, PDE312, PDE318, PDE334, PDE345, PDF2, PDIL1-4, PDIL1-5, PDIL2-2, PDK, PDLP8, PDV1, PDV2, PELPK2, PERK14, PERK4, PERK5, PEX10, PEX11C, PEX11D, PEX12, PEX13, PEX14, PFI,
PFK2, PFK4, PFK5, PFK6, PGAZAT, PGR3, PGR5-LIKE A, PGR7, PGSIP4, PGSIP6, PHB6, Phox2, PHT1;4, PHT3;3, PHT4;2, PHT4;3, PHYLLO, PI-4KBETA2, PI4K GAMMA 1, PIE1, PIMT1, PIN1AT, PIN4, PIN8, PIP5K2,
PIP5K3, PIRL3, PK1, PKDM7D, PKT3, PLA2-DELTA, PLDP1, PLE, PLL5, PLP4, PLR1, PMD1, PME1, PME38, PME44, PMEPCRF, PMI2, PMP, PMSR1, PNC1, PnsB1, PnsB5, PnsL3, PNT1, POK2,
POM1, POP1, POP4, POR C, PP2-B11, PP2-B12, PP2A-3, PP2C5, PPa2, PPa5, PPC1, PPD1, PPDK, PPI2, PPK1, PPR2, PPR336, PRA1.A2, PRA1.B2, PRA1.B4, PRA1.E, PRA1.F1, PRAF1, PREP2, PRF1,
PRF3, PrfB3, PRK3, PRK6, PRN, PRPL35, PRR3, PRR5, PRS3, PRXR1, PSAD-1, PSAE-2, PSB27, PSBQA, PSBR, PSD, PSD1, PSF2, PSI-P, PSRP5, PSY1, PTAC2, PTAC3, PUB13, PUB18,
PUB8, PUB9, PUCHI, PUM18, PUP12, PUP5, PUR7, PUX4, PWD, PYD2, PYL10, PYL2, PYR4, PYRB, QSOX2, QUA1, QWRF3, QWRF8, RAB1A, RAB1C, RAB28, RABA1d, RABA1g, RABA1i, RABA2D,
RABA4a, RABB1C, RABC2b, RAD23B, RAD23C, RAD51D, RAD9, RALF23, RALFL22, RALFL25, RALFL33, RANGAP1, RAP2.4, RAP2.7, RAPTOR1, RbcX2, RBK2, RBL10, RBL12, RBL3, RBP45B, RBP47C, RBX1, RCE1, RCK,
RCN1, RD20, RD26, RDH2, RDM1, RDUF2, REN1, REP, REV3, RFC1, RFNR2, RGF5, RGLG1, RGP5, RH8, RHM3, RHON1, RHS14, RHS17, RIBA2, RIBA3, RIC1, RIC3, RIC5, RIE1,
RIP1, RIPK, RL2, RLF, RLP33, RLP34, RLP35, RLP36, RLP40, RMA1, RMI1, ROPGEF1, ROPGEF12, ROPGEF14, ROPGEF3, ROPGEF5, ROPGEF6, ROPGEF8, ROT3, RPA2, RPA70C, RPH1, RPL, RPL12-A, RPL27,
RPL3B, RPS17, RPS18C, RPS5B, RPS6, RPT5A, RR14, RS27A, RS2Z32, RSH3, RSW3, RSY3, RSZ21, RSZ22a, RTE1, RTFL12, RTFL20, RTM2, RTM3, RTNLB3, RUG3, RVE1, S6K2, SAC51, SAMTL,
SAP5, SARK, SBP1, SBT5.4, SCAMP2, SCAMP5, SCE1, SCL21, scpl1, SCPL15, scpl20, scpl23, scpl26, scpl47, SCR, SCRL11, SCRL13, SCRL16, SCRL23, SCRL26, SCRL8, SCRM2, SD2-5, SDG11, SDG14,
SDG2, SDG40, SDH2-1, SDH2-3, SDH6, SDN1, SDN2, SDP6, SDR3, SEC15B, SECE1, SEN1, SERAT3;2, SERPIN1, SETH6, SFH3, SGP2, SGT, SHA, SHA1, SHI, SHL1, SHT, SIAR1, SIB1,
SIG4, SIP1, SIP1;2, SIP2, SIRANBP, SK3, SK32, SK6, SKD1, SKIP2, SKIP3, SKIP6, SKL2, sks11, sks13, sks8, SKU5, SLAH1, SLD2, SLD5, SLO1, SLOMO, SLP1, SLP3, SMP1,
SMU1, SNF7.1, SNRK2-8, SOB3, SOFL2, SOG1, SOS5, SP1L3, SP1L4, SPA1, SPA2, SPHK1, SPI, SPK1, SPL5, SPP, SPPA, SPPL1, SPT1, SPX2, SQD1, SQE6, SQP1, SR34a, SR34b,
SR45a, SRF1, SRF2, SRS4, SS2, SS3, SSL1, SSL2, SSL3, SSP4, SSP4b, STE14A, STL2P, STM, STP4, STP6, STP7, STR16, STT3B, STY1, STY8, SUB, SUC9, SULTR3;2, SUS2,
SUVH1, SUVH4, SUVR4, SVL3, SWEET9, SYCO ARATH, SYP112, SYP131, SYP43, SYTA, TAF4, TAF8, TBL12, TBL16, TBL18, TBL20, TBL36, TCP-1, TCP24, TET12, TET4, TEX1, TGA6, TGA9, THIC,
THO1, THY-1, Tic20-I, Tic20-II, Tic20-V, TIC21, Tic22-III, TIFY10B, TIL1, TIM17-3, TIM23-3, TIM9, TIP1, TIP1;3, TIP3;1, TIR1, TLP3, TLP7, TMN1, TOC1, TOC132, TOC34, TOC75-I, TOC75-IV, TOM1,
TOR1, TPK4, TPPC, TPPG, TPR14, TPR4, TPR8, TPS12, TPX1, TRB1, TRFL3, TRI, TRM10, TRM13, TRM14, TRM25, TRM4, TRM5, TRP1, TRX z, TRXF2, TSF, TSM1, TT4, TTA2,
TTL, TTN10, TTN8, TTN9, TUA2, TUA3, TUB1, TUB8, TXR1, U11/U12-31K, U3D, U4.2, U6-26, UAP56a, UBC12, UBC16, UBC32, UBQ1, UBQ3, UBQ4, UBQ5, UCNL, UF3GT, UGE2, UGT71C5,
UGT74B1, UMAMIT1, UMAMIT12, UMAMIT15, UMAMIT22, UMAMIT25, UMAMIT3, UMAMIT37, UMAMIT9, UNE16, UNE4, UP6, UPF3, UPL1, UPL2, UPP, URH1, UTR1, UTR5, UXS1, UXS5, VAB1, VAMP723, VAMP724, VAT1,
VHA-C3, VHA-E2, VHP2;2, VIK, VLN5, VMA10, VPS26B, VPS35C, VPS46.2, VPS9A, VSR2, VTC4, VTE1, WDR5a, WES1, WHY1, WIP3, WNK6, WNK9, WOX11, WOX14, WOX4, WOX5, WOX7, WPP2,
WRKY18, WRKY29, WRKY48, WRKY62, WRKY66, WRKY67, WRR4, XBAT32, XID, XIK, XLG1, XPB2, XRN3, XTH12, XTH31, XTH7, XXT5, YLMG2, YLS8, YSL6, ZAT, ZAT7, ZF3, ZIF1, ZIGA4,
ZIP11, ZIP9, ZPR2, ZYP1a
